Transcription factor: YY1 (YY1 transcription factor) (part 7 of 9)
Species: Homo sapiens
Database: UniBind robust binding sites
Method: ChIP-seq peaks with a well-placed motif match, within 1000 bases of a transcription start site; from most of the collection's experiments

Genes with a site, most supported first, continued:
AC099524.1, ENSG00000289733, HSBP1, CDH13-AS2, ENSG00000288849, NECAB2, TAF1C, ADAD2, ZDHHC7, AC092127.1, AC092723.3, C16orf95, C16orf95-DT, JPH3, ZNF469, IL17C, ENSG00000256982, ACSF3, CDH15, SLC22A31, ZNF778, ZNF778-DT, PRDM7, NXN, ENSG00000235361,
PITPNA, RN7SL105P, MIR22, CCDC92B, TRPV3, P2RX5, P2RX5-TAX1BP3, P2RX1, RN7SL774P, SPNS2, ENSG00000229782, SMIM48, AC004706.1, MIR4520-1, MIR4520-2, BCL6B, SLC16A13, ENSG00000289977, ASGR1, AC003688.2, YBX2, ENSG00000224647, TMEM102, SAT2, ALOXE3,
ENSG00000279152, AURKB, AC135178.6, ENSG00000289984, LOC124903916, MFSD6L, AC087501.3, MYOCD, LINC02093, AC005224.1, HS3ST3B1, MGC12916, PMP22, ZNF286A, ENSG00000255104, ADORA2B, ENSG00000278864, DRC3, TOM1L2, ENSG00000280198, DRG2, ENSG00000227077, ENSG00000289213, SACK1G, RNF112,
MAP2K3, TUFMP1, AC129926.2, RPS16P8, ENSG00000265453, LYRM9, ENSG00000266202, H3P41, ALDOC, BLTP2, RAB34, ENSG00000264138, ENSG00000263709, ENSG00000178082, ANKRD13B, AC023389.1, ENSG00000265118, MIR4724, ENSG00000277511, AC004223.2, SLFN5, AC022916.1, ENSG00000289211, SLFN11, SLFN13,
AC015911.2, AC006237.1, MMP28, CCL5, CCL3-AS1, ENSG00000275613, LHX1-DT, LHX1, ENSG00000275839, DUSP14, ENSG00000289110, LOC101929494, AC006449.1, ENSG00000280177, PGAP3, MIEN1, ENSG00000279806, KRT36, ENSG00000267765, EZH1, RAMP2, RAMP2-AS1, AOC4P, RND2, ARL4D,
ENSG00000237888, CD300LG, FAM215A, ENSG00000261514, PYY, NAGS, TMUB2, ASB16-AS1, ENSG00000267750, GRN, KIF18B, ENSG00000267334, ENSG00000289024, ENSG00000267446, CRHR1, GOSR2, ENSG00000261886, ENSG00000262633, ENSG00000263293, EFCAB13, PRR15L, SNX11, HOXB2, HOXB-AS4, MIR196A1,
TTLL6, CALCOCO2, B4GALNT2, ABI3, GNGT2, ENSG00000279036, AC006487.2, SAMD14, MRPL27, EME1, LRRC59, CACNA1G, AC005921.2, MIR8059, NOG, ENSG00000264914, TSPOAP1, ENSG00000290039, RAD51C, TEX14, IGBP1C, PPM1E, YPEL2, DHX40, H3P42,
METTL2A, ENSG00000279713, ENSG00000285947, MILR1, ENSG00000271779, AMZ2P1, APOH, LOC124904047, ENSG00000279361, LRRC37A16P, SLC16A6, ENSG00000228639, LINC01152, AC032019.2, TTYH2, MGC16275, BTBD17, GPR142, GRIN2C, SLC16A5, NT5C, ENSG00000279035, ERLN, AC087289.5, PRCD,
AC005837.4, LOC112268198, LINC01987, ENSG00000267676, CANT1, LOC124904072, ENSG00000290024, AC127496.5, LMTK1, PVALEF, ENSG00000279692, FSCN2, PYCR1, AC132872.3, TEX19, AC132938.6, CLUL1, ENSG00000263460, DLGAP1-AS6, AP002478.2, EPB41L3, ENSG00000266149, RALBP1, AP005209.2, PIEZO2,
ENSG00000263682, ENSG00000266955, ENSG00000267533, ANKRD62, LOC100533852, ENSG00000267239, AP005131.2, MIR4526, ABHD3, ENSG00000289624, ANKRD29, AC018697.1, TTR, LRRC37A7P, ENSG00000289064, ENSG00000228835, ASXL3, ENSG00000267642, AC104985.1, DTNA, AC015967.1, ENSG00000267337, LOXHD1, ST8SIA5, ST8SIA5-DT,
RNA5SP456, SNORD58A, PMAIP1, HMSD, DOK6, ENSG00000264845, SOCS6, ENSG00000288828, LOC124904358, AC090398.2, SALL3, HSBP1L1, SHC2, MIR3187, PRTN3, AC005379.1, GRIN3B, PLK5, AC012615.4, ADAT3, SCAMP4, PEAK3, DIRAS1, AC006538.4, ZNF555,
GNA15-DT, NCLN, SMIM24, CACTIN-AS1, AC016586.1, MAP2K2, STAP2, AC104521.1, SH3GL1, CHAF1A, MIR4746, PLIN4, PLIN5, ENSG00000267299, CRB3, DENND1C, TNFSF9, RPL7P50, AC008760.2, ENSG00000269680, VAV1, AC025278.1, PRR36, SNAPC2, KANK3,
MARCHF2, ENSG00000267332, RDH8, SHFL, P2RY11, ICAM1, RGL3, MIR7974, ZNF833P, ZNF440, ZNF439, ZNF433, ZNF20, ZNF442, ENSG00000196826, ZNF564, ENSG00000230310, PRDX2, THSD8, RTBDN-AS1, FARSA-AS1, ENSG00000213253, MIR27A, MIR23A, MIR24-2,
C19orf67, GIPC1, CLEC17A, RN7SL337P, EPHX3, UCA1, CLEC4OP, ENSG00000290070, AC020917.2, ANKLE1, AC010319.5, KCNN1, IL12RB1, MIR3189, CRLF1, SLC25A42, CILP2, LPAR2, ZNF101, ZNF486, AC005394.1, C19orf12, ENSG00000289030, AC008738.5, ENSG00000277013,
GARRE1, LOC124904701, ENSG00000289845, CD22, FFAR1, GAPDHS, HSPB6, HCST, ENSG00000267786, SDHAF1, CLIP3, ZNF529, ZNF529-AS1, ZNF567, ENSG00000225975, ZNF829, ZNF568, LINC01535, ZNF540, ZNF571, AC005789.1, RINL, FBXO17, SELENOV, RPS29P27,
ZNF780B, ZNF780A, AC005614.1, ENSG00000269749, CCNP, ENSG00000279759, NUMBL, AC011462.4, B3GNT8, ENSG00000280014, ENSG00000269119, RPS19, CD79A, ZNF526, ZNF234, ENSG00000289428, ZNF112, ENSG00000288773, AC011481.1, CLASRP, NKPD1, DMPK, RSPH6A, ENSG00000269151, ENSG00000279161,
INAFM1, EHD2, LMTK3, SULT2B1, NTN5, NTF4, ENSG00000283663, CD37, KASH5, LOC101928295, MIR150, CPT1C, ENSG00000269352, ZNF473CR, ZNF473-AS1, ENSG00000287001, ASPDH, KLK6, AC011483.1, KLK8, ENSG00000267990, ENSG00000268267, ZNF350-AS1, LOC137778871, ZNF702P,
ZNF415, ENSG00000291131, AC008753.2, AC245884.8, LILRB4, ENSG00000267265, ZNF865, EPN1, ZNF667-AS1, ZNF667, ZFP28, ZFP28-DT, ZNF470, ZNF470-DT, ZNF550, ENSG00000268660, ZNF135, RN7SL525P, ADI1, LOC124907725, ENSG00000224128, SOX11, LINC00487, LOC100130731, AC093904.4,
AC093904.1, ITGB1BP1, CPSF3, TAF1B, LOC124900530, ENSG00000270488, MIR3681HG, MYCNOS, GACAT3, RAD51AP2, AC009242.1, ADCY3, ENSG00000237951, SLC35F6, AGBL5-AS1, IFT172, AC104695.4, SPDYA, AC097724.1, CAPN13, GALNT14, SLC30A6, SLC30A6-DT, CRIM1-DT, SULT6B1,
CEBPZOS, LINC03063, ENSG00000235009, ENSG00000235586, DHX57, MORN2, PKDCC, AC010883.1, C1GALT1C1L, DYNC2LI1, AC093833.1, RHOQ, ATP6V1E2, ENSG00000239332, BCYRN1, ENSG00000225226, ENSG00000212978, DEMA1, ENSG00000226756, PROKR1, ANXA4, GMCL1, SNRPG, ATP6V1B1-AS1, ANKRD53,
AC007881.2, PAIP2B, DYSF, LOC105374802, TPRKB, ENSG00000287250, INO80B, INO80B-WBP1, HK2-DT, EVA1A, LINC01815, LINC01964, ELMOD3, SH2D6, RNU1-38P, REEP1, AC103563.2, ENSG00000287362, LINC03052, ENSG00000291126, ANKRD36C, RNU7-96P, ENSG00000230140, IL1R2, IL1R1,
IL18R1, ENSG00000230690, ECRG4, MALL, ACOXL, ZC3H8, IL1RN, ENSG00000234174, DDX18, C1QL2, TMEM177, AC079988.1, TFCP2L1, GYPC, BIN1, GPR17, AC012306.2, HS6ST1, ENSG00000289374, NOC2LP1, ARHGEF4, ARHGEF4-AS1, ENSG00000290902, GPR39, LYPD1,
LCT-AS1, DARS1, DARS1-AS1, CXCR4, THSD7B, HNMT, AC105402.4, LYPD6B, ERMN, CYTIP, AC092153.1, RBMS1, AC009487.1, AC009487.3, MTNAP1P1, CSRNP3, SCN9A, B3GALT1, AC073050.1, MYO3B, ENSG00000230104, RPS2P18, ENSG00000237617, OLA1, SP9,
CIRSR, SCRN3, ENSG00000279884, HOXD11, HOXD10, HOXD8, RBM45, ZNF385B, MIR1258, ENSG00000234663, DUSP19, ZNF804A, LOC105373780, ITGAV, RNU6-169P, GTF3C3, FTCDNL1, KCTD18, AOX1, AC007283.1, PSMA2P3, AC079354.2, SUMO1, CYP20A1, ENSG00000289294,
RNU6-664P, ENSG00000213082, AC093865.1, FN1, DIRC3, LOC124906119, IHH, NHEJ1, RETREG2, SPEGNB, SCG2, AC073641.1, FAM124B, CCL20, DNER, SLC16A14, ENSG00000289157, GPR55, ENSG00000235013, NGEF, INPP5D, MROH2A, MSL3P1, ARL4C, SH3BP4,
MLPH, ENSG00000289261, ERFE, GPR35, MAB21L4, SNED1, ENSG00000225521, ANO7, AC104841.1, FARP2, TCF15, SNPH, AL117335.1, ENSG00000289183, AL356414.1, LINC01433, PRNT, LRRN4, PLCB4, AL161938.1, OVOL2, RN7SL14P, RBBP9, RIN2, AL121761.1,
LOC124904880, ENSG00000278410, LINC00261, FOXA2, ENSG00000230400, THBD, LINC00656, RNA5SP478, APMAP, AL035661.2, ENTPD6, ZNF337, ENSG00000282870, LOC107985433, FRG1BP, MIR3193, BCL2L1-AS1, DUSP15, ENSG00000226239, RNA5SP482, ENSG00000286311, COMMD7, ENSG00000285382, CDK5RAP1, ENSG00000288878,
ENSG00000181741, AL109923.1, MAP1LC3A, ENSG00000230155, PHF20, AAR2, ENSG00000289373, MANBAL, RALGAPB, PPP1R16B, HNF4A, R3HDML-AS1, MIR3646, ENSG00000226243, KCNK15, LINC01260, AL118522.1, YWHAB, AL008725.1, ENSG00000283142, LOC101929863, WFDC2, ENSG00000235525, CDH22, SLC13A3,
RPL35AP, DDX27, LINC01271, ENSG00000231703, ENSG00000235415, ENSG00000241721, MIR4756, DOK5, MC3R, CASS4, LINC01716, ENSG00000124097, CTCFL, AL132655.3, GNAS-AS1, ENSG00000274491, ENSG00000275069, AL389889.2, AL389889.1, MIR3195, ENSG00000130703, AL354836.1, LAMA5-AS1, GATA5, AL357033.3,
SLCO4A1-AS1, AL117379.1, ENSG00000225978, HAR1B, ENSG00000274915, HELZ2, LIME1, MIR1914, SAMD10, AL355803.1, MYT1, LOC101930100, LOC105372738, AJ009632.2, SNORD74B, LINC01549, BTG3, CHODL, NCAM2, ENSG00000226043, ENSG00000215317, ENSG00000156273, HUNK, ENSG00000238220, LOC101928107,
IFNAR2, IFNAR2-IL10RB, DNAJC28, KCNE1, LINC01436, CBR3, CLDN14, VPS26C, AP001412.1, ENSG00000237609, LCA5L, SH3BGR, FAM3B, UMODL1-AS1, ABCG1, TFF1, UBASH3A, SLC37A1, AP001625.2, ENSG00000289546, ENSG00000288593, ENSG00000230061, COL18A1, ENSG00000273796, PCBP3,
LOC101928796, FTCD, MCM3AP, YBEY, CU104787.1, ENSG00000283023, LINC00528, AC016026.2, DGCR5, GNB1L, ENSG00000289960, MIR4761, CCDC74BP1, AIFM3, LZTR1, AC002470.1, THAP7, THAP7-AS1, LRRC74B, ENSG00000206145, ENSG00000290799, ENSG00000284630, AP000553.9, IGLVV-66, IGLV6-57,
IGLV1-47, AC244250.1, LOC124905170, ENSG00000251357, SPECC1L, ENSG00000215464, SPECC1L-ADORA2A, CRYBB2, ENSG00000231933, Z99774.1, MIATNB, ENSG00000275942, ENSG00000276991, ENSG00000289489, TTC28, EMID1, OSM, ENSG00000276057, ENSG00000276664, RNF185, MIR3928, MIR7109, ENSG00000237439, SLC5A4-AS1, TOM1,
AL008635.1, RASD2, Z95114.4, Z82215.1, MYH9-DT, FOXRED2, IFT27, NCF4, ENSG00000287236, RAC2, GCAT, SLC16A8, BAIAP2L2, LOC124905119, MGAT3, ENSG00000226085, RN7SKP210, TMA7B, SACK1F, SGSM3, ST13, XPNPEP3, MEI1, CCDC134, SEPTIN3,
SCUBE1-AS1, PARVB, PARVG, ENSG00000182257, ENSG00000241990, AL121672.3, AL121672.1, TAFA5, ENSG00000226954, AL022328.3, ENSG00000273137, TUBGCP6, CIMAP1B, CPT1B, RABL2B, RPL23AP82, SETMAR, EDEM1, AC026202.3, CPNE9, TADA3, ARPC4, ARPC4-TTLL3, EMC3, ENSG00000291224,
SLC6A1, RPL13AP27, SYN2, MRPS25, ENSG00000236380, UBE2E2, UBE2E2-DT, EIF3KP2, ENSG00000235493, OSBPL10-AS1, OSBPL10, ZNF860, GPD1L, RNU6-1301P, VILL, AC099332.1, AC099541.1, CCK, VIPR1, C3orf86P, ENSG00000288703, CCR1, CRIPTO, PRSS50, ENSG00000188086,
ENSG00000229759, SLC25A20, NICN1, ENSG00000283189, ENSG00000232352, RAD54L2, GPR62, RPL29, TLR9, ENSG00000173366, PPP2R5CP, WNT5A-AS1, ENSG00000239831, ABHD6, ACOX2, ENSG00000243295, AC093418.1, C3orf49, PRICKLE2, PRICKLE2-DT, MAGI1-IT1, MAGI1, FRMD4B, MIR1284, AC134508.2,
AC104435.2, AC017015.2, LINC00506, MIR4795, HTR1F, LOC105377198, EPHA6, LOC124909397, ENSG00000244153, ENSG00000184220, CD47, ENSG00000244561, AC092916.1, MIR567, GCSAM, TBILA, SLC9C1, SIDT1, LINC03051, IGSF11, ENSG00000272967, COX17, HCLS1, PARP15, HSPBAP1,
PDIA5, ROPN1, HEG1, SLC12A8, KLF15, ENSG00000289641, ENSG00000290035, AC084035.1, ENSG00000244300, ENSG00000242992, ENSG00000243022, ENSG00000290241, ACAD9-DT, ACAD9, CFAP92, AC108673.2, ENSG00000289351, ENSG00000214301, SLCO2A1, ENSG00000288700, KY, EPHB1, AC016931.1, DBR1, CEP70,
LINC01391, LOC124909439, RBP1, LRRC78P, XRN1, RPL8P3, TM4SF1-AS1, AC108751.4, ENSG00000242791, ERICH6, ERICH6-AS1, ENSG00000276055, ARHGEF26, ARHGEF26-AS1, SLC33A1, ENSG00000284952, LOC105374174, GMPS, RARRES1, AC092943.2, LINC01322, ACTRT3, AC078802.1, ENSG00000244039, NLGN1,
KCNMB3, GNB4, RPL29P34, H3P13, AC021055.1, MAP6D1, ABCC5-AS1, ENSG00000288576, LPP, LPP-AS2, LINC02028, ENSG00000214145, CPN2, XXYLT1-AS1, SDHAP2, ARL8BP1, AC092933.2, ENSG00000232065, SENP5, ENSG00000289446, MELTF, RNU6-821P, ZNF876P, ZNF732, PIGG,
TMEM175, GAK, ENSG00000273179, AC147067.2, FAM53A, DOK7, LYAR, ZBTB49, STX18-IT1, AC097382.3, HTRA3, GPR78, ENSG00000284648, SLC2A9-AS1, BST1, CD38, FGFBP2, ZEB2P1, ENSG00000248238, ENSG00000248515, ENSG00000289849, STIM2, STIM2-AS1, NWD2, TLR10,
TLR6, RFC1, ENSG00000249745, SHISA3, KCTD8, TEC, OCIAD2, DANCR, LOC107986281, MIR4449, AC104066.4, RASL11B, LNX1, ENSG00000283156, ENSG00000290817, ARL9, UBA6, UBA6-DT, ENSG00000270228, ENSG00000227725, ENSG00000162840, ENSG00000289942, DCK, ENSG00000249970, CXCL2,
ENSG00000289241, EREG, AREG, SDAD1, CXCL10, ENSG00000249278, ENSG00000289443, CCNI, ENSG00000289496, ANXA3, HIGD1AP13, PAQR3, ENSG00000249307, NAA11, CFAP299, PRKG2, RMP24P1, NKX6-1, ARHGAP24, MAPK10, PTPN13, ABCG2, PPM1K, PPM1K-DT, TIGD2,
CCSER1, ENSG00000249049, ENSG00000249599, STPG2, AC097459.1, BANK1, SLC9B1, LEF1, COL25A1, COL25A1-DT, ENSG00000288692, LOC105377366, ALPK1, ANK2, UGT8, NDST3, TRPC3-AS1, LOC124900774, AC093591.2, ENSG00000280711, NOCT, RN7SL382P, SCOC, ENSG00000196951, NOAZFP,
ENSG00000151611, AC097372.1, EDNRA, TMEM184C, ENSG00000251298, ENSG00000287292, MAB21L2, PRSS48, FHIP1A, AC093599.1, ENSG00000250910, MAP9, LOC105377503, PDGFC, DDX60L, GLRA3, ASB5, NEIL3, AGA, AC108142.1, ING2-DT, AC074194.1, AC107222.2, ENSG00000249096, TLR3,
FAM149A, MTNR1A, ENSG00000272297, LOC101930028, AC122719.3, LOC124900931, NKD2, TERLR1, TERT, MIR6075, ENSG00000250417, ENSG00000249116, AC010634.1, UBE2QL1, CFAP90, LINC02226, MIR4458HG, AC091965.1, LOC100419318, LINC01513, ANKRD33B, OTULIN, OTULIN-DT, ENSG00000286970, AC026785.3,
ENSG00000214132, CDH18-AS1, ENSG00000248286, AC008825.1, ENSG00000259786, ENSG00000270495, C5orf22, DROSHA, TPT1P5, LOC124900637, ENSG00000250767, SPEF2, SLC1A3, SLC1A3-AS1, ENSG00000248587, EGFLAM, RPL37, TUBAP14, HMGCS1, ENSG00000188850, ISL1, ISL1-DT, PELO, ITGA1, CDC20B,
MIR449C, CCNO, SLC38A9, ANKRD55-AS1, IL6ST, IL6ST-DT, LNCBRM, LOC101928505, RAB3C, DEPDC1B, ENSG00000287434, MAST4, AC106798.1, POC5, ENSG00000250330, ZCCHC9, CKMT2-AS1, ENSG00000205464, MIR4280, ENSG00000289462, ENSG00000245526, MEF2C, AC093281.2, ENSG00000287180, ARB2A,
ARB2A-DT, SLF1, KIAA0825, AC025766.1, AC008840.1, GLRX, MIR583, PCSK1, WDR36, AC008572.1, CAMK4, EPB41L4A, EPB41L4A-DT, SEMA6A, LOC124900192, DMXL1, ENSG00000249494, LOX, ENSG00000249421, IL4, CCNI2, ENSG00000288758, ENSG00000250244, FSTL4, TCF7,
NEUROG1, ENSG00000164616, LECT2, ENSG00000274934, NME5, MZB1, PROB1, ENSG00000286403, CYSTM1, VTRNA1-1, ENSG00000292256, PCDHA13, ENSG00000278901, PCDHB14, ENSG00000279983, PCDHGB1, AC005618.3, PCDHGA7, PCDHGB7, C5orf46, ADRB2, SH3TC2, MIR584, SH3TC2-DT, ENSG00000253865,
HMGXB3, CSF1R, PDGFRB, TCOF1, CD74, ENSG00000254333, SYNPO-AS2, SMIM3, IRGM, TNIP1, ENSG00000289970, ANXA6, AC008641.1, SLC36A1, AC011337.1, AC008676.1, ENSG00000253630, ADRA1B, C1QTNF2, ATP10B, AC011363.1, GABRB2, CCNG1, ENSG00000254186, AC011389.2,
SLIT3, DOCK2, LCP2, ENSG00000288615, NEURL1B, ENSG00000253445, ENSG00000213386, NKX2-5, MSX2, ENSG00000251670, MIR4634, SNCB, EIF4E1B, ZNF346, ENSG00000279821, ZFP2, RNF130, LOC102725231, FOXQ1, LINC01600, LINC02521, ENSG00000232999, NQO2, NQO2-AS1, TUBB2B,
ENSG00000288840, SLC22A23, FAM50B, ENSG00000279368, RIOK1, CAGE1, AL138885.2, AL138885.3, LINC02522, PAK1IP1, MAK, AL139807.1, AL022724.2, ENSG00000287626, RNU6-1114P, ENSG00000289863, AL022726.1, CDKAL1, SOX4, DCDC2, MRS2, H2BC9, ZNF322, LINC00240, POM121L2,
LOC100131289, H3C11, OR2W4P, PGBD1, ZKSCAN3, ZSCAN23, HCG15, AL662791.1, ZFP57, AL645939.4, HLA-H, ENSG00000230521, TRIM26BP, RPP21, ATAT1, ENSG00000271581, ENSG00000228432, AL671883.3, ENSG00000233902, MICB-DT, LST1, AIF1, LY6G6F, LY6G6F-LY6G6D, VARS1,
HLA-DRB1, HLA-DQB1, GRM4, KRT18P9, ZNF76, CLPSL2, KCTD20, PXT1, STK38, CDKN1A, DINOL, ENSG00000226976, MIR4462, UNC5CL, LINC01276, FOXP4-AS1, PGC, TRERF1, ENSG00000231113, GNMT, LINC03040, TMEM63B, MRPL14, ENPP4, AL035701.1,
ADGRF4, ENSG00000226068, PAQR8, HMGCLL1, LINC00680, LOC101927293, ENSG00000283352, SCAT8, ENSG00000227706, AL713998.4, LOC100128293, ADGRB3, B3GAT2, LINC00472, KCNQ5, ENSG00000285844, KHDC1-AS1, ENSG00000243501, CGAS, ENSG00000229862, COL12A1, CDC50A, TMEM30A-DT, ENSG00000217488, IBTK,
ME1, CEP162, NT5E, ENSG00000213204, CFAP206, ENSG00000280277, GABRR1, RRAGD, MDN1, ENSG00000218730, MMS22L, MIR2113HG, USP45, GRIK2, POPDC1, POPDC1-AS1, POPDC3, ENSG00000289020, MIR587, MTRES1, ZBTB24, ZBTB24-DT, CDK19, MROCKI, FRK,
RWDD1, ENSG00000289304, SLC35F1, TBC1D32, HSF2, SMPDL3A, NKAIN2, HEY2-AS1, TMEM244, EPB41L2, AL032821.1, PDE7B-AS1, ENSG00000216519, ENSG00000286646, IFNGR1, ENSG00000226004, ENSG00000274594, ADGRG6, AL355337.1, LTV1, UTRN, GRM1, ADGB, ADGB-DT, AL033504.1,
ENSG00000217824, UST, ZC3H12D, RNU7-3P, RAET1G, PPP1R14C, IYD, LOC102723831, CCDC170, ESR1, SYNE1, SYNE1-AS1, ENSG00000217372, RPL31P29, MIR3918, AL627422.2, LOC124901449, LOC102724087, TBXT, LNCDAT, HNRNPA1P49, CCR6, AL121935.2, FRMD1, LOC442497,
PRKAR1B-AS1, SNX8, CHST12, BRAT1, AC073316.1, SDK1, ENSG00000287541, RNF216P1, ENSG00000188365, AC093620.1, CCZ1, LOC124901582, ZNF853, ENSG00000244167, UMAD1, ENSG00000283549, ENSG00000233108, COXFA4, AC007029.1, THSD7A, ENSG00000271253, SOSTDC1, TWIST1, AC003986.3, MACC1-OT1,
MACC1, GIRGL, ITGB8, SP8, STEAP1B-AS1, SNHG26, AC005082.1, AC005082.2, IGF2BP3, FAM221A, AC006026.3, GSDME, MIR148A, AC010719.1, SNX10, HOXA4, HOXA6, ENSG00000273961, ENSG00000278334, AC004080.2, RPS2P30, CPVL, CHN2, AC004593.2, AC007036.3,
CRHR2, ENSG00000290103, DPY19L2P1, ENSG00000270889, EEPD1, AC006960.3, TRGV9, INHBA, POLR2J4, ENSG00000273432, ENSG00000290872, PGAM2, CAMK2B, TMED4, AC004938.2, SNORA9, NACAD, ZPBP, ENSG00000287521, AC020743.2, IKZF1, DDC, EGFR, ENSG00000230564, ENSG00000286456,
ZNF138, ENSG00000282381, CT66, FZD9, METTL27, ELN, SSC4D, LINC03009, GSAP, ENSG00000273341, ABCB1, RUNDC3B, STEAP1, STEAP2, STEAP2-AS1, CLDN12, ENSG00000273299, ENSG00000285772, LRRD1, ANKIB1, KRIT1, ENSG00000285953, ENSG00000289027, ERVW-1, CDK6-AS1,
GNG11, ENSG00000278959, PPP1R9A, ASNS, ENSG00000284627, CCZ1P1, ENSG00000284707, BRI3, GJC3, AC004522.3, LAMTOR4, ENSG00000288976, STAG3, GPC2, ENSG00000289690, ENSG00000289691, AC005071.1, ENSG00000289760, POP7, MUC12-AS1, VGF, MYL10, DPY19L2P2, BCAP29, AC004839.2,
IMMP2L, HRAT17, LOC107986837, AC092590.1, WNT16, AASS, ENSG00000234418, LOC105375483, GPR37, ENSG00000240579, ENSG00000292309, MIR129-1, ENSG00000289434, ENSG00000270992, CPA1, PODXL, AKR1B10, TMEM140, ENSG00000290805, MTPN, ENSG00000234352, SVOPL, KIAA1549, IFT56, RNU1-58P,
RAB19, NDUFB2, NDUFB2-AS1, MIR6892, OR2Q1P, RNY1, GHET1, ZNF862, AC004877.1, GIMAP2, NOS3, CRYGN, ENSG00000239911, AC006348.1, LOC105375594, AC008060.2, SHH, ENSG00000288985, FBXO25, MIR3674, ENSG00000250752, ENSG00000254091, MTMR9, AF131216.4, FAM167A,
BLK, AC069185.1, TUSC3, MTMR7, FGL1, CSGALNACT1, NPM2, ENSG00000248235, ENSG00000253390, NKX3-1, ADAM28, ENSG00000287185, SDAD1P1, AC025871.2, FZD3, AC084262.1, LOC107986935, RBPMS, TEX15, AC124067.4, RNU6-607P, AC137579.1, ENSG00000233170, ENSG00000270865, ENSG00000248585,
SFRP1, GPAT4, ENSG00000253133, ENSG00000289514, ENSG00000254131, RNU1-124P, SPIDR, ENSG00000253330, PRKDC, ENSG00000289275, SNAI2, ENSG00000288761, SNTG1, ENSG00000289095, TCEA1, RPS20, SNORD54, ENSG00000253603, LINC00968, LOC101929488, ENSG00000253723, CA8, CYP7B1, AC104232.3, ENSG00000253493,
AC084082.1, ENSG00000245910, TCF24, PPP1R42, ENSG00000247570, MSC-AS1, MSC, AC111149.2, ELOC, ENSG00000276673, PKIA-AS1, LOC101927040, LOC124901966, RPS5P5, ZNF704, ENSG00000290914, RBIS, RUNX1T1, TRIQK, CDH17, GEM, ENSG00000261437, GDF6, ENSG00000270682, MATN2,
AC016877.3, OSR2, AP000424.2, ANKRD46, LINC02845, ENSG00000253991, NCALD, CTHRC1, SLC25A32, DCAF13, LRP12, NUDCD1, ENY2, ENSG00000281641, TNFRSF11B, CCN3, MTBP, MRPL13, AC037486.1, ENSG00000253819, C8orf76, FER1L6-AS2, ENSG00000253227, LINC02964, PCAT2,
CCAT2, MIR1205, ENSG00000254275, MIR3686, ST3GAL1, ENSG00000261220, ENSG00000289050, ENSG00000278454, COL22A1, ENSG00000280326, JRK, LY6E, ENSG00000247317, ENSG00000291308, ZNF696, ENSG00000254812, SLC39A4, ZNF252P-AS1, ZNF252P, LOC124902108, INSL6, CD274, AL162384.1, LINC02851, PTPRD,
PTPRD-DT, MPDZ, AL162386.2, CDCA4P1, ENSG00000215237, ENSG00000291185, AL161628.1, TUSC1, CAAP1, IFT74, PLAA, ACO1, NDUFB6, NOL6, TUBB4BP2, ENHO, IL11RA, SPATA31G1, VCP, ENSG00000287287, TESK1, ENSG00000288586, TLN1, MIR6853, AL133410.2,
FAM221B, ENSG00000285645, GLIPR2, CLTA, AL450267.1, ZCCHC7, LOC105376034, LINC01410, RNA5SP283, AL512625.3, PIP5K1B, LOC101927234, TMC1, H3P32, KIF27, NTRK2, TUT7, GAS1, GAS1RR, CDK20, ENSG00000229694, LOC105379829, CENPP, NOL8, SUSD3,
WNK2, BARX1, ZNF169, PCAT7, FBP1, ENSG00000158169, AL354861.3, ZNF510, CTSV, PTCSC2, FOXE1, HEMGN, GABBR2, TEX10, RNF20, LINC03094, LPAR1, LRRC37A5P, SLC31A2, HDHD3, ALAD, ENSG00000282897, KIF12, ENSG00000230284, TNFSF8,
TNC, AL359636.2, LHX2, GOLGA1, AL356309.2, AL161731.1, MIR4672, PTGES2-DT, TBC1D13, AL353803.2, PTGES, AL158207.2, AIF1L, UCK1, NTNG2, GBGT1, ENSG00000285245, ABO, SURF6, ADAMTSL2, SARDH, OLFM1, PAEP, KCNT1, ENSG00000279813,
INPP5E, EGFL7, LINC02908, AL807752.3, GRIN1, LRRC26, ENSG00000290588, MT-ATP6, MT-TK, MT-ATP8, MT-TT, MT-TP, PLCXD1, CSF2RA, ARSD, ARHGAP6, AC079171.1, REPS2, LINC01456, PPEF1, EIF1AX-AS1, AL807740.1, PHEX, SNRPEP9, ENSG00000228933,
SRPX, ENSG00000289127, ENSG00000289122, LINC03099, DUSP21, ENSG00000231566, ENSG00000235636, CFP, ENSG00000283743, SLC38A5, PORCN, PORCN-DT, AC231533.1, RNU6-722P, TFE3, ENSG00000280116, ENSG00000279422, CCDC22, PAGE2, VCF2, RRAGB, LINC01278, ZC3H12B, EDA, DGAT2L6,
ERCC6L, ENSG00000215105, TBX22, DACH2, ENSG00000281566, CSTF2, CENPI, ENSG00000231643, TAF7L, TIMM8A, RPL36A, RPL36A-HNRNPH2, GLA, HNRNPH2, TCEAL9, DNAAF6, NUP62CL, NXT2, ENSG00000227864, RBMX2, HS6ST2, PABIR2, LINC02243, SMIM10L2B, CT55,
ENSG00000231513, Z96074.1, MCF2, HAPSTR2, AL451048.1, LDOC1, SPANXA2-OT1, FMR1NB, PASD1, GABRE, CSAG1, MAGEA12, CSAG4, LOC124905237, PNMA6F, ENSG00000260081, CCNQ, DUSP9, BCAP31, NAA10, SLC10A3, GAB3, CLIC2, SRY, RPS4Y1,
AC006040.1, TXLNGY, BCORP1, MTND2P28, MTND1P23, ENSG00000225880, LINC01128, ENSG00000230021, RNF223, TTLL10, TTLL10-AS1, TNFRSF4, C1QTNF12, SCNN1D, MIR6727, MIR6808, NDUFB4P8, RN7SL657P, LINC01770, TMEM52, ENSG00000269896, HES5, AL139246.5, ENSG00000289610, TTC34,
PRDM16-DT, AL590438.1, ARHGEF16, MEGF6, SMIM1, AL365330.1, LINC02780, ENSG00000270330, LOC124900452, ENSG00000270282, MIR6728, ENSG00000289914, H6PD, ENSG00000280113, TMEM274P, DFFA, FBXO2, FBXO6, DRAXIN, ENSG00000276470, NPPB, PDPN, AL031293.1, AGMAT, SPEN,
SPEN-AS1, AL451042.1, RPL22P3, ENSG00000285853, ENSG00000186301, RNU1-5P, MFAP2, ATP13A2, ENSG00000288636, PADI2, ENSG00000236648, KLHDC7A, PAX7, RNU4-28P, PLA2G2D, UBXN10, ENSG00000226664, ENSG00000289402, FAM43B, ECE1-AS1, LINC02596, RPL21P29, AL512444.1, ENSG00000289835, ENSG00000229106,
CNR2, H3P1, IL22RA1, MIR4425, SLC30A2, AL391650.2, CD52, DHDDS, LOC124904769, ENSG00000287810, NR0B2, AHDC1, FGR, PTAFR, AL353622.2, ENSG00000229820, SNORA73B, SNORA73A, ENSG00000231468, SNORD99, SNORA44, ENSG00000237934, MECR, AC092265.1, AL137857.1,
LAPTM5, LINC01778, SDC3, RN7SL371P, ENSG00000215900, ENSG00000284543, AL354919.2, AL354919.1, AL136115.1, DCDC2B, MTMR9LP, LCK, MARCKSL1, AL109945.1, TSSK3, FAM229A, TMEM54, ENSG00000233246, RNA5SP42, RPL12P45, TFAP2E-AS1, PSMB2, EVA1B, GRIK3, AL353604.1,
ENSG00000232273, ENSG00000230955, ENSG00000212541, ENSG00000238063, MYCL-AS1, ENSG00000213172, AL391730.2, CLDN19, TMEM269, CFAP144, TMEM125, C1orf210, MIR6079, KRT8P47, LOC100130714, RNF220, SNORD38A, SNORD38B, RPS15AP11, PTCH2, ENSG00000226499, PIK3R3, TSPAN1, FAAH, TMEM275,
KNCN, ENSG00000290081, AL049637.2, MIR4421, ENSG00000213478, TTC39A-AS1, SLC25A6P3, AL050343.2, RNA5SP48, ENSG00000228407, RNU7-95P, IFT25, LRRC42, PARS2, TMEM61, LOC105378736, MIR4422HG, LINC01755, LINC01767, PLPP3, C8A, AL592431.1, AC093424.1, PATJ, ENSG00000271200,
KANK4, ENSG00000237163, FOXD3, FOXD3-AS1, ALG6, LINC01359, DNAJC6, IL12RB2, COX6B1P7, LRRC7, AC105271.1, AC099786.3, SNORD45A, MIR7156, ENSG00000287647, ENSG00000213560, MGC27382, AL157944.1, LPAR3, MCOLN2, DNAI3, AC092807.1, ENSG00000229505, LOC100421468, LOC100421465,
ENSG00000235308, GBP3, GBP6, ENSG00000229201, BRDT, EPHX4, ENSG00000289483, ACTBP12, ENSG00000229052, ABCA4, SLC44A3, AL683887.1, MIR137HG, COL11A1, NTNG1, ENSG00000289612, VAV3, VAV3-AS1, ENSG00000227832, ENSG00000228054, TAF13, ELAPOR1, AMIGO1, ENSG00000228703, ENSG00000235045,
GSTM4, AL450468.2, KCNA3, ENSG00000225672, CHI3L2, AL390195.1, TMIGD3, ADORA3, KCND3, RPS15P1, PTPN22, AL591742.2, ENSG00000225650, ENSG00000233730, ENSG00000232185, ENSG00000214204, AL390066.2, AL157904.1, CD101, VTCN1, LOC105378933, AL139420.2, ZNF697, ENSG00000215864, NBPF8,
EMBP1, AL592494.2, AC239800.2, RNVU1-26, GPHRA, NBPF25P, PDZK1, LOC124904634, LOC128071544, AC241644.1, LOC391092, RNVU1-22, ENSG00000234283, ENSG00000235988, RNVU1-1, MTMR11, CA14, AC242988.1, APH1A, C1orf54, CIART, FALEC, MIR4257, RN7SL600P, ENSG00000236713,
AL590133.1, TIPE2, TMOD4, SELENBP1, RORC, C2CD4D, S100A10, AL450992.1, SMCP, S100A5, S100A2, NUP210L, LENEP, EFNA3, ENSG00000273088, ENSG00000223503, AL353807.2, RXFP4, LAMTOR2, PAQR6, HAPLN2, BCAN-AS2, AL590666.3, FCRL5, FCRL3-AS1,
KIRREL1, ENSG00000227295, OR10T2, CADM3, ACKR1, SLAMF8, ENSG00000290105, ENSG00000279430, KCNJ10, CASQ1, SLAMF6, CD48, ENSG00000228917, NECTIN4, PPOX, ENSG00000290115, HSPA6, FCGR3A, OLFML2B, C1orf226, ENSG00000289713, ENSG00000230739, CCDC190, LMX1A, AL596087.3,
ENSG00000234142, RPL4P2, TIPRL, ENSG00000229612, AL135926.2, ENSG00000288139, PRRX1, ENSG00000231424, SRP14P4, MIR199A2, ENSG00000230630, SERPINC1, TNR, ASTN1, TOR1AIP2, ENSG00000225857, KIAA1614-AS1, LINC01732, CACNA1E, ENSG00000233537, NPL, ENSG00000286378, NIBAN1, GS1-204I12.4, ENSG00000236025,
LOC107985241, ENSG00000237861, ENSG00000229989, ENSG00000286600, ENSG00000223396, GPR37L1, ENSG00000231547, ENSG00000288925, LAX1, ERLNC1, PLEKHA6, NFASC, AC096675.1, RBBP5, LEMD1-AS1, CDK18, RAB29, SLC26A9, AL713965.1, ENSG00000285417, FCMR, FCAMR, CR1L, CD46P1, TRAF3IP3,
IRF6, ENSG00000289700, SERTAD4, SNX25P1, NTRAS, AL356310.1, PACC1, AC092803.1, AC092803.4, AL590648.2, ENSG00000282718, TGFB2, ENSG00000232480, TGFB2-OT1, ENSG00000270708, ENSG00000227925, HHIPL2, LOC105372984, SUSD4, SEPTIN7P13, ENSG00000291068, CNIH3, CNIH3-AS2, AL591895.1, MIXL1,
ENSG00000223282, ENSG00000224834, ENSG00000237193, GJC2, OBSCN, LOC101927401, TRIM11-AS1, ENSG00000229840, AL160004.1, TSNAX, TSNAX-DT, TSNAX-DISC1, ENSG00000287856, ENSG00000228044, AL160408.3, ENSG00000286263, RPL23AP23, LOC124904559, ENSG00000227236, ENSG00000229291, ENSG00000235371, ACTN2, LOC105373220, CHRM3-AS2, ENSG00000234872,
RNU5F-8P, RPL36P6, RGS7, LOC124904601, AL359764.2, AL451007.2, C1orf202, RNU6-1283P, ENSG00000235021, AL591848.4, ZNF670-ZNF695, ZNF670, LINC02897, FGFR3P6, NLRP3, OR2W5, GCSAML, AL390860.1, LOC102724446, ENSG00000233021, DIP2C-AS1, LINC00200, AL513304.1, ADARB2-AS1, ADARB2,
ENSG00000234556, LOC124902532, ENSG00000288566, ENSG00000289882, ENSG00000289994, ENSG00000229672, ENSG00000233117, AKR1C3, LOC124900291, RPL32P23, MIR3155A, MIR3155B, ENSG00000289934, ENSG00000230121, ITIH5, LOC124902542, ENSG00000289395, AL355870.1, RNA5SP301, MIR1265, LOC105376429, ENSG00000232739, C1QL3, AL353576.1, VIM-AS1
